mitochondrial complex III deficiency nuclear type 9
Xenopus laevis, Alliance of Genome Resources disease annotations

A mitochondrial complex III deficiency that has material basis in homozygous mutation in the UQCC3 gene on chromosome 11q12.

Identifier: DOID:0080118
Synonyms: MC3DN9
Parent terms: is a mitochondrial complex III deficiency
Evidence codes: IEA electronic annotation

Associated genes (1):
- uqcc3.L (ubiquinol-cytochrome c reductase complex assembly factor 3 L homeolog): implicated via orthology, IEA based on UQCC3 (Hsa)
